Organism: Danio rerio
Source: Gene Ontology annotations
Aspect: biological process
Evidence codes: IDA direct assay

Genes annotated directly (1):
- prrc1 (proline-rich coiled-coil 1): acts upstream of or within, IDA PMID:20018846

GO term: activation of protein kinase A activity
Any process that initiates the activity of the inactive enzyme protein kinase A.
Identifier: GO:0034199
Synonyms: protein kinase A activation
Parent terms: is a activation of protein kinase activity
